Structure: ventral mesothoracic disc primordium
Species: Drosophila melanogaster
Database: Alliance of Genome Resources curated wild-type expression
Description: Any ventral thoracic disc primordium (FBbt:00001657) that is part of some mesothoracic segment (FBbt:00000018).
Identifier: FBbt:00001659
Parent terms: is a ventral thoracic disc primordium; part of embryonic mesothoracic segment

Genes expressed here (1):
- Wnt5 (Wnt oncogene analog 5): (embryonic stage 11, RNA in situ) PMID:1425336
